Organism: Candida albicans SC5314
Source: Gene Ontology annotations
Aspect: molecular function
Evidence codes: IBA biological aspect of ancestor; IEA electronic annotation; ISO sequence orthology; TAS traceable author statement

Genes annotated directly (2):
- CDL1 (Cdl1p): enables, IEA; ISO PMID:19745116
- DCR1: enables, TAS PMID:19745116; IBA

Genes annotated directly: enables, IEA (5):
- MRPL3 (mitochondrial 54S ribosomal protein mL44)
- CAALFM_C300300WA (uncharacterized protein)
- CAALFM_C302750WA (uncharacterized protein)
- CAALFM_C112610WA (mitochondrial 54S ribosomal protein mL57)
- VHR1

GO term: ribonuclease III activity
Catalysis of the endonucleolytic cleavage of RNA with 5'-phosphomonoesters and 3'-OH termini; makes two staggered cuts in both strands of dsRNA, leaving a 3' overhang of 2 nt.
Identifier: GO:0004525
Parent terms: is a RNA endonuclease activity producing 5'-phosphomonoesters, hydrolytic mechanism; is a double-stranded RNA-specific ribonuclease activity
